Human immunodeficiency virus type 1 (NEW YORK-5 ISOLATE): curated Gene Ontology annotations
Source: UniProt-GOA
Evidence codes: IDA direct assay; IPI physical interaction

identical protein binding (molecular function, GO:0042802)
- gag (Gag polyprotein): enables, IPI with UniProtKB:Q79791 PMID:23719463
- gag-pol (Gag-Pol polyprotein): enables, IPI with UniProtKB:P12497-PRO_0000042395 PMID:19523676

phosphatidylinositol-4,5-bisphosphate binding (molecular function, GO:0005546)
- gag-pol: enables, IDA PMID:16840558

protein binding (molecular function, GO:0005515)
- vif (Virion infectivity factor): enables, IPI with UniProtKB:P08631 PMID:11278465; enables, IPI with UniProtKB:Q9NWF9-3 PMID:12600646; enables, IPI with UniProtKB:Q9NWF9-3 PMID:15367624
- vpr (Protein Vpr): enables, IPI with UniProtKB:O14929 PMID:22190034; enables, IPI with UniProtKB:O75386 PMID:22190034; enables, IPI with UniProtKB:Q5SW79 PMID:22190034
- gag-pol: enables, IPI with UniProtKB:P0DP29 PMID:21799007; enables, IPI with UniProtKB:O75475-1 PMID:17137594
